SB-741905
Homo sapiens, Probes & Drugs

Targets (7):
- AAK1 (AP2 associated kinase 1): inhibitor; biochemical pActivity 5.92
- ATM (ATM serine/threonine kinase): inhibitor; biochemical pActivity 6.69
- GSK3A (glycogen synthase kinase 3 alpha): biochemical pActivity 6.32
- GSK3B (glycogen synthase kinase 3 beta): biochemical pActivity 6.32
- MTOR (mechanistic target of rapamycin kinase): inhibitor; biochemical pActivity 6.2
- NLK (nemo like kinase): inhibitor; biochemical pActivity 5.75
- PIK3CA (phosphatidylinositol-4,5-bisphosphate 3-kinase catalytic subunit alpha): inhibitor; biochemical pActivity 6.52
